Gene group: Inositol 1,4,5-triphosphate receptors (ITPR)
Species: Homo sapiens
Database: HGNC gene groups
Description: Inositol trisphosphate receptor ( InsP3R ) is a membrane glycoprotein complex acting as a Ca 2+ channel activated by inositol trisphosphate (InsP3). InsP3R is very diverse among organisms, and is necessary for the control of cellular and physiological processes including cell division, cell proliferation, apoptosis, fertilization, development, behavior, learning and memory. Inositol triphosphate receptor represents a dominant second messenger leading to the release of Ca 2+ from intracellular store sites. There is strong evidence suggesting that the InsP3R plays an important role in the conversion of external stimuli to intracellular Ca 2+ signals characterized by complex patterns relative to both space and time. For example, Ca 2+ waves and oscillations. The InsP3 receptor was first purified from rat cerebellum by neuroscientists Surachai Supattapone and Solomon Snyder at Johns Hopkins University School of Medicine.
Identifier: HGNC group 297
Parent terms: subgroup of Calcium channels; subgroup of Ligand gated ion channels

Members (3):
- ITPR1 (inositol 1,4,5-trisphosphate receptor type 1)
- ITPR2 (inositol 1,4,5-trisphosphate receptor type 2)
- ITPR3 (inositol 1,4,5-trisphosphate receptor type 3)
